Disease: Bacterial sepsis of newborn
Species: Homo sapiens
Database: DisGeNET, all sources
UMLS: C3665339
Class: Disease or Syndrome

Score 0.1 to 0.3 (1):
- CRP (C-reactive protein)

Score below 0.1, mostly text-mined (47):
- IL6 (interleukin 6)
- FCGR1A (Fc gamma receptor Ia)
- IL10 (interleukin 10)
- MBL2 (mannose binding lectin 2)
- MFGE8 (milk fat globule EGF and factor V/VIII domain containing)
- TNF (tumor necrosis factor)
- VDR (vitamin D receptor)
- CD14 (CD14 molecule)
- CIRBP (cold inducible RNA binding protein)
- MAPK14 (mitogen-activated protein kinase 14)
- CSF2 (colony stimulating factor 2)
- EGF (epidermal growth factor)
- IL1A (interleukin 1 alpha)
- IL4 (interleukin 4)
- LAMC2 (laminin subunit gamma 2)
- PIK3CA (phosphatidylinositol-4,5-bisphosphate 3-kinase catalytic subunit alpha)
- PRKAA1 (protein kinase AMP-activated catalytic subunit alpha 1)
- PRKAA2 (protein kinase AMP-activated catalytic subunit alpha 2)
- PRKAB1 (protein kinase AMP-activated non-catalytic subunit beta 1)
- PRSS1 (serine protease 1)
- S100A1 (S100 calcium binding protein A1)
- S100A12 (S100 calcium binding protein A12)
- S100B (S100 calcium binding protein B)
- CXCL12 (C-X-C motif chemokine ligand 12)
- ST14 (ST14 transmembrane serine protease matriptase)
- TLR4 (toll like receptor 4)
- CXCR4 (C-X-C motif chemokine receptor 4)
- EOS (eosinophilia, familial)
- HDAC6 (histone deacetylase 6)
- NAMPT (nicotinamide phosphoribosyltransferase)
- RIPK3 (receptor interacting serine/threonine kinase 3)
- PART1 (prostate androgen-regulated transcript 1)
- MBL3P (mannose-binding lectin family member 3, pseudogene)
- GDE1 (glycerophosphodiester phosphodiesterase 1)
- IL17D (interleukin 17D)
- MYDGF (myeloid derived growth factor)
- RETN (resistin)
- HAMP (hepcidin antimicrobial peptide)
- ZNF410 (zinc finger protein 410)
- NOD2 (nucleotide binding oligomerization domain containing 2)
- BCL11B (BCL11 transcription factor B)
- IL33 (interleukin 33)
- IL27 (interleukin 27)
- MIR150 (microRNA 150)
- MIR15A (microRNA 15a)
- MIR300 (microRNA 300)
- MIR1290 (microRNA 1290)
